Disease: Treacher Collins syndrome 4
Species: Mus musculus
Database: Alliance of Genome Resources disease annotations
Description: A Treacher Collins syndrome that is characterized by craniofacial dysmorphisms including downslanting palpebral fissures, malar and mandibular hypoplasia, and microtia and that has material basis in heterozygous mutation in the POLR1B gene on chromosome 2q14.
Identifier: DOID:0080792
Synonyms: POLR1B-RELATED CONDITION; TCS4
Parent terms: is a Treacher Collins syndrome
Evidence codes: IEA electronic annotation

Associated genes (1):
- Polr1b (polymerase (RNA) I polypeptide B): implicated via orthology, IEA based on POLR1B (Hsa)
